SERTM1
Homo sapiens, miEAA, miRTarBase mature

microRNAs (13):
hsa-miR-1277-5p, hsa-miR-6867-5p, hsa-miR-6083, hsa-miR-506-5p, hsa-miR-190a-3p, hsa-miR-3924, hsa-miR-5580-3p, hsa-miR-210-3p, hsa-miR-892c-5p, hsa-miR-574-5p, hsa-miR-511-3p, hsa-miR-5011-5p, hsa-miR-6074
